GO term: double-stranded methylated DNA binding
Species: Xenopus tropicalis
Database: Gene Ontology annotations
Description: Binding to double-stranded methylated DNA. Methylation of cytosine or adenine in DNA is an important mechanism for establishing stable heritable epigenetic marks.
Identifier: GO:0010385
Parent terms: is a double-stranded DNA binding
Aspect: molecular function
Evidence codes: IBA biological aspect of ancestor; IEA electronic annotation; ISS sequence or structural similarity

Genes annotated directly (3):
- egr1 (early growth response 1): enables, ISS
- wt1 (WT1 transcription factor): enables, ISS
- mecp2 (methyl-CpG binding protein 2): enables, IEA; IBA
